protein N-acetylglucosaminyltransferase activity
Canis lupus familiaris, Gene Ontology annotations

Catalysis of the reaction: UDP-N-acetyl-D-glucosamine + protein = UDP + 4-N-(N-acetyl-D-glucosaminyl)-protein.

Identifier: GO:0016262
Synonyms: protein N-GlcNAc transferase activity; UDP-N-acetyl-D-glucosamine:protein beta-N-acetyl-D-glucosaminyl-transferase activity; UDP-N-acetylglucosamine-peptide N-acetylglucosaminyltransferase activity; uridine diphospho-N-acetylglucosamine:polypeptide beta-N-acetylglucosaminyltransferase activity; uridine diphosphoacetylglucosamine-protein acetylglucosaminyltransferase activity
Parent terms: is a acetylglucosaminyltransferase activity; is a catalytic activity, acting on a protein
Aspect: molecular function
Evidence codes: IEA electronic annotation

Genes annotated directly (1):
- B3GNT8 (UDP-GlcNAc:betaGal beta-1,3-N-acetylglucosaminyltransferase 8): enables, IEA
